Organism: Gallus gallus
Source: Gene Ontology annotations
Aspect: biological process
Evidence codes: IBA biological aspect of ancestor; IEA electronic annotation

Genes annotated directly (2):
- ADORA2B (adenosine A2b receptor): involved in, IBA
- AGTR2 (angiotensin II receptor type 2): involved in, IBA; IEA

Genes annotated directly: involved in, IEA (5):
NOS1, DRD1, FBN1, S100A1, KNG1

Further genes annotated to more specific terms (2):
- A0A8V0YDX3
- ADRB1 (adrenoceptor beta 1)

GO term: vasodilation
An increase in the internal diameter of blood vessels, especially arterioles or capillaries, due to relaxation of smooth muscle cells that line the vessels, and usually resulting in a decrease in blood pressure.
Identifier: GO:0042311
Synonyms: positive regulation of blood vessel size; vasodilatation
Parent terms: is a blood vessel diameter maintenance
Child terms with annotated genes: norepinephrine-epinephrine-mediated vasodilation involved in regulation of systemic arterial blood pressure (2); angiotensin-mediated vasodilation involved in regulation of systemic arterial blood pressure (1)
